Organism: Gallus gallus
Source: Gene Ontology annotations
Aspect: biological process
Evidence codes: IEA electronic annotation

Genes annotated directly: involved in, IEA (9):
ABCB8, AQP1, CLNS1A, GNB3, GPRC5B, LRRC8A, SLC12A1, STK39, WNK1

Further genes annotated to more specific terms (7):
ANO6, AQP11, AQP12A, AQP4, KCNMA1, P2RX7, SCT

GO term: cell volume homeostasis
Any process involved in maintaining the steady state of a cell's volume. The cell's volume refers to the three-dimensional space occupied by a cell.
Identifier: GO:0006884
Synonyms: regulation of cell volume
Parent terms: is a regulation of cell size; is a cellular homeostasis
Child terms with annotated genes: intracellular water homeostasis (5); negative regulation of cell volume (3)
